GO term: positive regulation of reticulophagy
Species: Macaca mulatta
Database: Gene Ontology annotations
Description: Any process that increases the frequency, rate or extent of reticulophagy.
Identifier: GO:0140501
Synonyms: positive regulation of autophagy of the endoplasmic reticulum; positive regulation of autophagy of the ER; positive regulation of endoplasmic reticulum autophagy; positive regulation of ER autophagy; positive regulation of ER-phagy
Parent terms: is a positive regulation of macroautophagy; is a regulation of reticulophagy
Regulates: positively regulates reticulophagy
Aspect: biological process
Evidence codes: IEA electronic annotation

Genes annotated directly (3):
- CDK5RAP3 (CDK5 regulatory subunit associated protein 3): involved in, IEA
- DDRGK1 (DDRGK domain containing 1): involved in, IEA
- UFL1 (UFM1 specific ligase 1): involved in, IEA
